# RC3H2

Organism: Homo sapiens
Source: miEAA, miRTarBase mature

microRNAs (2):
hsa-miR-183-5p, hsa-miR-484
